# negative regulation of intestinal absorption

Organism: Mus musculus
Source: Gene Ontology annotations
Aspect: biological process
Evidence codes: IMP mutant phenotype; ISO sequence orthology

Any process that stops, prevents or reduces the frequency, rate or extent of intestinal absorption.

Genes annotated directly (4):
- Abcg2 (ATP binding cassette subfamily G member 2 (Junior blood group)): involved in, ISO
- Hamp (hepcidin antimicrobial peptide): involved in, ISO
- Hamp2 (hepcidin antimicrobial peptide 2): involved in, ISO
- Isx (intestine specific homeobox): acts upstream of or within, IMP PMID:25701869

Further genes annotated to more specific terms (2):
- Abcg5 (ATP binding cassette subfamily G member 5)
- Abcg8 (ATP binding cassette subfamily G member 8)

Identifier: GO:1904479
Synonyms: down regulation of intestinal absorption; down-regulation of intestinal absorption; downregulation of intestinal absorption
Parent terms: is a negative regulation of digestive system process; is a regulation of intestinal absorption
Regulates: negatively regulates intestinal absorption
Child terms with annotated genes: negative regulation of intestinal lipid absorption (2)
